# CUCAAGA

Organism: Arabidopsis thaliana
Source: miEAA, miRBase Seed family mature

microRNAs (1):
- ath-miR396b-3p
